PMC4919052 F10
Homo sapiens, Enrichr library PFOCR Pathways 2023

Study: PMC4919052
Set type: genes read from a pathway figure of a published paper
Resource: https://pfocr.wikipathways.org/

Genes (49):
ARNT, BCL6, BDNF, CCL12, CCL2, CEBPB, CEBPD, EDN1, EGR2, EP300, FOXA1, FOXO1, FOXO3, GDF15, GLI1, HGF, HIF1A, HMGB1, IFNB1, IFNG, IGF1, IL10, IL1B, IL21, IL24,
IL5, IRF1, IRF6, JUN, JUNB, LEP, MIF, NFE2L2, NFKB1, PAX7, PYCARD, REL, RELA, SMAD4, SMARCA4, SP1, SPI1, STAT1, STAT2, STAT3, TGFB1, VEGFA, XBP1, ZFP36
